# 3'-flap endonuclease activity

Organism: Caenorhabditis elegans
Source: Gene Ontology annotations
Aspect: molecular function
Evidence codes: IDA direct assay

Catalysis of the cleavage of a 3' flap structure in DNA, but not other DNA structures; processes the 3' ends of Okazaki fragments in lagging strand DNA synthesis.

Genes annotated directly (1):
- slx-1 (Structure-specific endonuclease subunit SLX1 homolog): contributes to, IDA PMID:22927825

Identifier: GO:0048257
Synonyms: 3' flap endonuclease activity
Parent terms: is a DNA endonuclease activity, producing 3'-phosphomonoesters; is a flap endonuclease activity
